Organism: Homo sapiens
Source: MSigDB 2026.2.Hs, Human Phenotype Ontology

Members (8):
SHMT2 FAS AP1G1 NLRP3 PTPN22 MAPT TNFRSF1A HLA-DRB1

Set: HP_CONJUNCTIVAL_HYPEREMIA
Conjunctival hyperemia. Dilatation of the blood vessels of the conjunctiva leading to a red appearance of the sclera. []
Exact source: HP:0030953
